Organism: Homo sapiens
Source: ChEA3 tissue library, ovary
Content: genes co-expressed with the factor in samples of this tissue

Co-expressed genes (300):
TRIM43CP, WIF1, TRHR, ANAPC1, CEP170P1, GOLGA8H, ZMAT4, BMS1, FSIP1, GRIN3A, SAGE1, FAM228A, ZNF479, ANKRD18A, RP11-160C18.2, MMP8, BMS1P17, ARMC12, FKBP6, VWA8, NBPF1, AC083899.3, INHCAP, SMG1P2, ECT2L,
OR14K1, OR51A2, SYN2, RNGTT, ITGB1BP2, RP11-585F1.6, IGKV1OR10-1, OR51A4, ELP1, CTNNA3, CNTNAP3P2, ARHGEF33, ANKRD18B, PARG, GOLGA6D, LIPI, RP11-213G2.3, DPY19L2P1, AC109829.1, TAF7L, RP11-632K20.2, SUGT1P1, BMS1P8, FCRL6, ZNF658B,
SMR3B, ROPN1, CLEC6A, PNLIPRP2, ANKRD31, OR13F1, AC243790.1, RGPD6, RGS7BP, SLC5A4, RPL23AP53, DGAT2L6, TRIM23, OR11H2, ANO4, ZNF705EP, NBPF4, ZNF734P, NXF5, AC240274.1, NPY6RP, ADGRV1, SLC10A5, RTTN, CH17-262O2.2,
KIR2DS4, TRIM64, IMPG1, OR56B4, AC108938.3, ZNF733P, CH17-260O16.1, MYOZ2, CES5A, PSG7, TRIM49B, SMG1P6, AC004980.8, SYCP2, AL031601.5, NAA16, PROSER1, SNAP91, HTR4, SORCS3, BMS1P13, BTG4, SPINK5, NCAN, CDH12P2,
OR14I1, RP11-119D9.4, ANKRD30BP1, CH17-262O2.1, ZNF840P, TPTE2P1, KIR2DL2, FRG2EP, RP11-578F21.6, RP11-114H24.2, NPIPB1P, GJA10, PDZK1P1, OR6N2, OR2L3, POLR3B, GPHRA, CFAP141, RP11-216M21.8, C9orf43, OR51M1, TRIM51CP, MEPE, TRIM43B, LRIT3,
ZNF705CP, OR2L2, OR1Q1, OR2M4, DEFB116, SYCP2L, BMS1P3, OR5AR1, CTD-2132H18.5, TRIM49C, OR7E145P, PMP2, ZNG1E, OR4K8P, HNRNPA3P5, RP11-56P9.11, KRTAP21-1, DEFB119, KIR3DL2, INTS4P1, HFM1, SLC22A24, OR4K15, OR9G3P, CIMIP6,
ST13P12, HSF5, KIR2DP1, OR4N3P, CXorf51B, BMS1P9, OR6K2, RP11-439M15.1, OR2M2, DEFB108B, GOLGA8UP, NF1P7, AC079395.1, CABS1, PRAMEF15, SPDYE7P, AP000445.2, PRAMEF22, PGLYRP3, RP11-163O19.16, DEFB104B, NUP210L, OR7E37P, INTS4P2, CHEK2P2,
AC005488.11, CT55, ZNF285CP, NF1P10, DEFB107B, TARDBPP2, OR56B1, BP-21264C1.1, OR2T27, POTEB, OR2L5, ADAMTS20, TRIM77BP, PDE4DIPP1, OR2T1, IL9, ACCSL, DYNC2H1, OR1L1, SPATA31A3, DEFB107A, GYPE, DEFB108E, TRIM64C, GOLGA8EP,
WASHC2C, OR8D1, TPTE2P3, PRAMEF20, OR51L1, DEFB104A, SMR3A, OR10D4P, PRAMEF25, MUSK, TCP11X1, C2orf78, OR4K11P, FSHB, OR2L13, OR52B1P, TRIM49, LRRC72, DNASE2B, BPIFC, SLC25A31, OR6Y1, PTPN20CP, AC006548.19, TRIM51BP,
TRIM53CP, SLC26A5, NUTM1, LINC03052, SLC10A6, LIPJ, UOX, GOLGA8DP, PZP2P, PDE6C, ERVV-1, OR10A7, TCP11X2, CTD-3187F8.12, YIPF7, GLYATL1B, RP11-368J21.3, OR10H4, ENTHD1, HNRNPCL3, OR10J3, GTF2IP3, TRIM64B, DDX4, PRAMEF31P,
CTD-2313N18.8, RP11-163O19.10, OR1F1, SPATA31A1, SLC6A5, GOLGA6C, KIR3DP1, CCDC63, OR10J2P, TCP11X3P, OR4H12P, GPX5, ACSBG2, LALBA, CUBNP3, CAVIN4, OR51F2, OR2M3, FBXO47, GRXCR2, OR8H3, SDR9C7, OR1L8, RFX6, MEP1B,
FP325317.1, RP11-166N6.1, CC2D2B, OR5B2, TRIM51G, UGT2B24P, OR2T7, OR10Z1, OR10D3, MS4A18, GPR139, AMPH, IL36B, ADH5P4, OR4G2P, UBTFL5, TXNRD3, TRIM60P14, KCNU1, KIR3DL1, OR4D10, DEFB109B, OCM, OR1D5, UGT2B25P

Transcription factor: ZKSCAN2 (zinc finger with KRAB and SCAN domains 2)
